Organism: Sus scrofa
Source: Gene Ontology annotations
Aspect: cellular component
Evidence codes: IEA electronic annotation

Genes annotated directly (3):
- A0A287BA99: part of, IEA
- ATP6V0C (ATPase H+ transporting V0 subunit c): part of, IEA
- ATP6V0B (ATPase H+ transporting V0 subunit b): part of, IEA

Further genes annotated to more specific terms (64):
A0A287BN31 ATP6V1D TCIRG1 ATP5F1D ATP6V0D1 A0A8W4FHQ9 ATP5MC3 ATP6AP2 A0A8D0RAI5 ATP6V0E2 ATP5PO VMA22 ATP6V1F ATP5MJ A0A287A846 A0A287ATV8 A0A8W4F7B9 F1SMF9 ATP6V0A1 A0A8W4FN03 ATP5F1C A0A8W4FIE7 ATP5MC1 ATP5PB ATP6V1E1
ATP6 ATP8 A0A5G2QGM6 ATP5MK ATP6V1G3 ATP6V0D2 ATP6V1E2 ATP6V1A ATP5PF ATP6V1B2 ATP5ME RNASEK SPAAR A0A287A2B0 ATP6V1H ATP5F1B ATP6V1C1 ATP6V1C2 A0A8W4FE74 LOC100519871 ATP5PD ATP6AP1L ATP6V0E1 A0A4X1TX98 K7GS22
A0A4X1VAU5 ATP6V1B1 A0A8W4F7J4 ATP6V0A2 ATP6V0A4 ATP5MF ATP6V1G1 ATP6V1G2 VMA12 A0A287ANB6 ATP5MG ATP5F1A A0A287BQK5 ATP5MC2

GO term: proton-transporting two-sector ATPase complex
A large protein complex that catalyzes the synthesis or hydrolysis of ATP by a rotational mechanism, coupled to the transport of protons across a membrane. The complex comprises a membrane sector (F0, V0, or A0) that carries out proton transport and a cytoplasmic compartment sector (F1, V1, or A1) that catalyzes ATP synthesis or hydrolysis. Two major types have been characterized: V-type ATPases couple ATP hydrolysis to the transport of protons across a concentration gradient, whereas F-type ATPases, also known as ATP synthases, normally run in the reverse direction to utilize energy from a proton concentration or electrochemical gradient to synthesize ATP. A third type, A-type ATPases have been found in archaea, and are closely related to eukaryotic V-type ATPases but are reversible.
Identifier: GO:0016469
Synonyms: hydrogen-transporting two-sector ATPase complex
Parent terms: is a membrane protein complex
Child terms with annotated genes: proton-transporting V-type ATPase complex (32); proton-transporting two-sector ATPase complex, proton-transporting domain (18); proton-transporting two-sector ATPase complex, catalytic domain (13); proton-transporting ATP synthase complex (34)
